Organism: Homo sapiens
Source: miEAA, miRTarBase mature

microRNAs (1):
- hsa-miR-96-5p

microRNA set: HTR1B
